Organism: Caenorhabditis elegans
Source: Alliance of Genome Resources disease annotations
Evidence codes: IEA electronic annotation

Associated genes (16):
- C27C7.5 (Galectin): marker via orthology, IEA based on Lgals1 (Rno)
- wht-5 (ABC transporter domain-containing protein): implicated via orthology, IEA based on ABCG2 (Hsa)
- wht-8 (ABC transporter domain-containing protein): implicated via orthology, IEA based on ABCG2 (Hsa)
- mes-2 (Histone-lysine N-methyltransferase mes-2): implicated via orthology, IEA based on EZH2 (Hsa), Ezh2 (Mmu)
- wht-6 (ABC transporter domain-containing protein): implicated via orthology, IEA based on ABCG2 (Hsa)
- F46A8.5 (Galectin): marker via orthology, IEA based on Lgals1 (Rno)
- F46A8.8 (Galectin): marker via orthology, IEA based on Lgals1 (Rno)
- wht-1 (ABC transporter ATP-binding protein/permease wht-1): implicated via orthology, IEA based on ABCG2 (Hsa)
- F49F1.18 (Galectin): marker via orthology, IEA based on Lgals1 (Rno)
- wht-2 (ABC transporter domain-containing protein): implicated via orthology, IEA based on ABCG2 (Hsa)
- bet-1 (Bromodomain-containing protein bet-1): implicated via orthology, IEA based on BRD2 (Hsa)
- F46A8.4 (Galectin): marker via orthology, IEA based on Lgals1 (Rno)
- F49F1.10 (Galectin): marker via orthology, IEA based on Lgals1 (Rno)
- wht-4 (ABC transporter domain-containing protein): implicated via orthology, IEA based on ABCG2 (Hsa)
- F49F1.9 (Galectin): marker via orthology, IEA based on Lgals1 (Rno)
- sdn-1 (Syndecan;putative syndecan): marker via orthology, IEA based on SDC1 (Hsa)

Further genes annotated to more specific terms (152):
abl-1, acn-1, bcl-11, blmp-1, C01G5.5, C07D8.6, C28G1.6, C45B11.6, C56G3.2, cec-1, ced-9, chil-11, chil-13, chil-15, chil-17, chil-18, chil-2, chil-23, chil-24, chil-8, cht-1, cku-80, crt-1, cyd-1, cyp-13A1,
cyp-13A10, cyp-13A11, cyp-13A12, cyp-13A2, cyp-13A3, cyp-13A4, cyp-13A5, cyp-13A6, cyp-13A7, cyp-13A8, cyp-13B1, cyp-13B2, cyp-14A2, cyp-14A3, cyp-14A5, cyp-23A1, cyp-25A3, cyp-25A4, cyp-33A1, cyp-33B1, cyp-33C1, cyp-33C11, cyp-33C12, cyp-33C2, cyp-33C3,
cyp-33C4, cyp-33C5, cyp-33C6, cyp-33C7, cyp-33C8, cyp-33C9, cyp-33D1, cyp-33D3, cyp-33E1, cyp-33E2, cyp-34A1, cyp-34A10, cyp-34A2, cyp-34A5, cyp-34A6, cyp-34A7, cyp-34A8, cyp-34A9, cyp-35A1, cyp-35A2, cyp-35A3, cyp-35A4, cyp-35A5, cyp-35B1, cyp-35B2,
cyp-35B3, cyp-35C1, cyp-35D1, cyp-36A1, dach-1, dcr-1, dis-3, dkc-1, ensh-1, ercc-1, exc-14, exc-15, exos-2, F11E6.8, F15E6.6, F35A5.1, F43C11.8, F53F1.2, F56A4.3, F56A4.4, F59F5.3, gad-3, glp-1, gpx-3, gpx-4,
gpx-5, gsa-1, gst-1, gst-10, gst-23, gst-25, gst-41, hxk-2, hxk-3, let-60, lig-4, lin-12, maf-1, malt-1, mec-6, metr-1, mlt-11, mthf-1, mtrr-1, nhl-2, nono-1, npp-9, ost-1, pdcd-2, poml-2,
poml-3, poml-4, ragc-1, rcs-1, sax-3, sli-1, sod-2, sod-3, spe-5, sta-1, tag-290, trt-1, tyms-1, vha-12, W01A11.1, W01C8.5, xdh-1, xpd-1, Y37E11AM.3, Y45G12C.3, Y55F3BR.2, ZC443.1, ZK1240.1, ZK1240.2, ZK1240.3,
ZK1240.9, ztf-16

Disease: B-cell lymphoma
A non-Hodgkin lymphoma that has material basis in B cells.
Identifier: DOID:707
Synonyms: B-cell lymphocytic neoplasm; B-cell lymphomas; B-Cell Non-Hodgkin Lymphoma, Somatic; B-cell non-Hodgkins lymphoma
Parent terms: is a non-Hodgkin lymphoma; is a leukocyte disease
Child terms with annotated genes: mantle cell lymphoma (1); marginal zone lymphoma (2); follicular lymphoma (6); lymphoplasmacytic lymphoma (3); B-lymphoblastic leukemia/lymphoma (43); large B-cell lymphoma (13); mature B-cell neoplasm (117)
